Agalactia
Homo sapiens, Human Phenotype Ontology gene annotations

Failure of secretion of milk following childbirth associated with an inability to breastfeed an infant.

Identifier: HP:0031109
Synonyms: Lactation incapacity
Parent terms: is a Abnormal breast physiology

Genes with this phenotype in their diseases (1):
- PRLR (prolactin receptor): familial hyperprolactinemia (OMIM:615555, very rare)
